Organism: Rattus norvegicus
Source: Gene Ontology annotations
Aspect: biological process
Evidence codes: IEA electronic annotation; IMP mutant phenotype; ISO sequence orthology; ISS sequence or structural similarity

Genes annotated directly (8):
- Twist2 (twist family bHLH transcription factor 2): acts upstream of or within, ISO
- Extl3 (exostosin-like glycosyltransferase 3): involved in, IEA; ISO
- Reg3g (regenerating family member 3 gamma): involved in, ISS; IEA; ISO
- Has2 (hyaluronan synthase 2): involved in, IMP PMID:12186949
- Fgf10 (fibroblast growth factor 10): acts upstream of or within, ISO | involved in, IEA; ISO
- Mdk (midkine): involved in, ISS; IEA; ISO
- Tp63 (tumor protein p63): acts upstream of or within, ISO
- Lrg1 (leucine-rich alpha-2-glycoprotein 1): acts upstream of, ISO

Genes annotated directly: involved in, ISS; ISO (4):
- Tgm1 (transglutaminase 1)
- Reg3a (regenerating islet-derived 3 alpha)
- Yap1 (Yes1 associated transcriptional regulator)
- Notch2 (notch receptor 2)

Genes annotated directly: involved in, ISO (5):
- Cdh3 (cadherin 3)
- Stxbp4 (syntaxin binding protein 4)
- Mir21 (microRNA 21)
- Reg3b (regenerating family member 3 beta)
- Fgf7 (fibroblast growth factor 7)

GO term: positive regulation of keratinocyte proliferation
Any process that increases the rate, frequency or extent of keratinocyte proliferation. Keratinocyte proliferation is the multiplication or reproduction of keratinocytes, resulting in the expansion of a cell population.
Identifier: GO:0010838
Parent terms: is a regulation of keratinocyte proliferation; is a positive regulation of epithelial cell proliferation
Regulates: positively regulates keratinocyte proliferation
